Organism: Homo sapiens
Source: miEAA, GO Annotations mature

microRNAs (10):
hsa-miR-128-3p, hsa-miR-140-5p, hsa-miR-146a-5p, hsa-miR-17-5p, hsa-miR-187-3p, hsa-miR-20a-5p, hsa-miR-21-5p, hsa-miR-223-3p, hsa-miR-6869-5p, hsa-miR-766-3p

microRNA set: cellular response to lipopolysaccharide (GO:0071222)
